Gene set: 1-Acyl-sn-glycero-3-phosphocholine
Species: Homo sapiens
Database: Harmonizome dataset MW Enzyme Metabolite Associations
Link: https://www.kegg.jp/entry/C04230
Set type: metabolite
Association: protein-metabolite associations from low-throughput or high-throughput metabolomics studies
Measurement: association by data aggregation

Genes (25):
PLA2G15 PLA2G4F PLA2G2F LPCAT3 PLA2G4A PLA2G5 PLA2G2A PLA2G4D PLA2G3 PLAAT3 PLA2G1B PLA2G2D LYPLA1 PLA2G10 LCAT PLA2G4C PLA2G4B MBOAT2 LPCAT1 PLA2G4E PLB1 JMJD7-PLA2G4B PLA2G6 PLA2G2E LPCAT2
